Organism: Homo sapiens
Source: DGIdb

Targets (7):
- PRKCD (protein kinase C delta): inhibitor; GuideToPharmacology
- PIM1 (Pim-1 proto-oncogene, serine/threonine kinase): inhibitor; GuideToPharmacology
- PRKCB (protein kinase C beta): inhibitor; ChEMBL, GuideToPharmacology, TdgClinicalTrial
- PIM2 (Pim-2 proto-oncogene, serine/threonine kinase): inhibitor; GuideToPharmacology
- BAD (BCL2 associated agonist of cell death): DTC
- PRKCG (protein kinase C gamma): inhibitor; GuideToPharmacology
- PRKCA (protein kinase C alpha): inhibitor; GuideToPharmacology

Compound: RUBOXISTAURIN
